Kinase: LATS1 (large tumor suppressor kinase 1)
Organism: Homo sapiens
Source: PTMsigDB
Category: kinase substrate sites from in vitro kinase-to-phosphosite screens

Substrates and sites (37):
- AIP (AHR interacting HSP90 co-chaperone): S43
- ARHGEF1 (Rho guanine nucleotide exchange factor 1): S646
- CALD1 (caldesmon 1): S17
- CCDC88C (coiled-coil and HOOK domain protein 88C): S51
- CNOT12 (CCR4-NOT transcription complex subunit 12): S1158; S920
- CNOT2 (CCR4-NOT transcription complex subunit 2): S242
- CTTN (cortactin): T323
- DLGAP5 (DLG associated protein 5): S15
- FIP1L1 (factor interacting with PAPOLA and CPSF1): S422
- GANAB (glucosidase II alpha subunit): S916
- HNRNPU (heterogeneous nuclear ribonucleoprotein U): S780
- IDH1 (isocitrate dehydrogenase (NADP(+)) 1): S6
- IFI27L1 (interferon alpha inducible protein 27 like 1): S5
- KAZN (kazrin, periplakin interacting protein): S224
- KIF5B (kinesin family member 5B): S950
- KPNA2 (karyopherin subunit alpha 2): S55
- LATS1 (large tumor suppressor kinase 1): S613; S864
- LMO7 (LIM domain 7): S372
- NUFIP2 (nuclear FMR1 interacting protein 2): S655
- OSBP (oxysterol binding protein): S379
- PALLD (palladin, cytoskeletal associated protein): S479
- PEBP1 (phosphatidylethanolamine binding protein 1): S54
- PFAS (phosphoribosylformylglycinamidine synthase): T216
- PGD (phosphogluconate dehydrogenase): S116
- PHGDH (phosphoglycerate dehydrogenase): S12
- PKM (pyruvate kinase M1/2): S77; T95
- PLIN3 (perilipin 3): S136
- RBM12 (RNA binding motif protein 12): S525
- RDX (radixin): S533
- RPSA (ribosomal protein SA): S2
- SERBP1 (SERPINE1 mRNA binding protein 1): S205
- SRPRB (SRP receptor subunit beta): S257
- SSBP1 (single stranded DNA binding protein 1): S67
- TARS1 (threonyl-tRNA synthetase 1): S39
- TOP1 (DNA topoisomerase I): S10
- TTC1 (tetratricopeptide repeat domain 1): S90
- YAP1 (Yes1 associated transcriptional regulator): S343; S109; T344
